# hsa-miR-370-3p

Organism: Homo sapiens
Source: ENCORI (starBase), predicted sites supported by Argonaute CLIP-seq

Targets (1451):
WDR45B, HNRNPA3, SCD, FMNL1, PLLP, SMARCA5, SLC25A46, MKNK2, CORO1C, FAM107A, GALNT2, ARG2, PELP1, IL6ST, SLC25A25, STARD7, LAMTOR5, SIKE1, ZNF37A, XXYLT1, CYTH1, VASH1, SNTB1, TKFC, TOMM40L,
MAPK1, BICD2, TBL1X, PYCR3, CD36, SET, AMMECR1, PNRC2, EIF5B, ANKRD11, RALY, CFL1, TUFT1, TRMU, LIMK2, ATRN, ZNF786, TEF, IGFBP5, XBP1, DUSP1, CMTM3, FKBP1C, CD9, PIM1,
PNP, MRPS16, ADCY6, RTN4, ELOVL1, DBT, FKBP1A, STAT5B, ADARB1, STARD4, BCL2L2, NCALD, FBXL5, IL22RA1, DSTYK, ATL2, AC009133.6, BAZ2A, TGFA, ECE1, SLC1A5, SLC6A9, EFNA1, AMFR, SESN2,
GGA3, CRB3, SYP, FAM217B, FOXRED1, CHD2, NCDN, CENPM, GNS, MEX3A, LAMC1, SCAP, CRAT, SYNJ1, ADPRHL1, AP2B1, PHF2, PCGF3, AIMP1, APEH, ARPP19, RAF1, NAPB, TCF7, GDAP1,
AL441992.2, NAA15, PCYT2, ZNFX1, ARRDC3, RUNX1, PTPRJ, DPP6, CHID1, DUSP3, CACTIN, PIP5K1C, C1orf21, PNPLA3, CAMK1D, BTG2, TTC28, RTN3, DTNA, KDM4A, FRS2, RHBDF1, RNF44, CDK12, FEM1A,
TTLL12, HECTD4, GREM1, NECTIN1, XRN1, AAR2, OTUD7B, TAOK1, OAZ2, MTR, GPM6A, MFN2, PTPN21, STK35, TOMM40, VPS26A, MOSMO, ELOVL5, MLEC, CRIM1, PTGES2, TBL1XR1, RBM33, NCLN, LFNG,
TMEM259, ZCCHC24, TSPAN9, OTUD4, SLC7A6, GRIA3, ASCC2, RIMS3, MMS19, PDCL, RNF207, RDH10, NAA50, FBXO46, AP3M2, BACH1, BCL9L, KIFC2, MYBL1, SBK1, ZKSCAN2, KLF3, TUSC2, GNAZ, RGP1,
TSC1, DHCR24, LTBR, ELL, RTCB, FAM168B, AMMECR1L, PHF3, BSN, SEPTIN11, ZNF398, HPCAL4, L2HGDH, DCUN1D4, AMOT, RNF169, DHX33, LATS2, ZNF714, P4HA1, ACLY, UNC119B, RHBDD3, MYRF, PTDSS1,
CUL4A, IGF2BP1, SARS1, SLC7A2, SMAD3, SMG7, H1-0, GTF2A1, EXOSC10, NCEH1, PIAS4, OSBP, ESM1, ACVRL1, MAP4, EXOC5, MCL1, RNF121, TMEM144, RABEP1, MAP4K5, EIF2S1, BTBD3, MED13L, ADAMTS1,
MZT1, AKTIP, KCMF1, BTF3L4, SENP3-EIF4A1, AMER1, SQSTM1, THBS1, POMT2, VKORC1L1, FAM53C, CDKN1A, MAP1LC3B, GRHL2, RERE, HPS5, FAIM2, PEF1, TNPO1, CENPX, CHMP7, SNRK, FBXO3, USP7, ST6GAL1,
AMD1, ANAPC11, GIGYF1, DENND11, MAPRE1, CDR2, HS6ST1, MYO18A, MRAS, PRRT2, UBN2, FBXW11, ATP6V0B, NCOA6, FLRT2, TACO1, ANKRD13A, MCM2, GSPT1, EIF2AK2, AVL9, TOM1L2, ARMCX5-GPRASP2, NANP, NACC1,
ZNF107, TRA2A, EEF2K, BMP2, RAPGEFL1, EDEM1, SLC1A4, REEP5, CELF1, PTTG1IP, LTAP1, LYRM7, MIGA2, HACD3, IREB2, BAZ1B, MAP2K3, RBM15B, DHFR, TBC1D13, TRAPPC6B, PLAT, RPRD1B, VPS37B, PEDS1-UBE2V1,
TRIM44, UBE2D4, PYGB, FBXL18, CCNL2, DONSON, UBFD1, SPTSSB, SLC25A37, SESN3, CHST11, NSG2, ZNF609, PDPK1, TNRC6C, THRA, REST, MECP2, RBM14-RBM4, TAF7, TMED5, HTT, KHSRP, TTPAL, KIAA0040,
VPS41, ERC1, CYP2U1, TXN2, MET, AC018809.3, PKDCC, NHLRC2, ZDHHC9, RAD54L2, FLAD1, GRPEL1, PITPNM2, DNAJB1, TUB, ATF5, ZNF445, PCMTD1, FUT1, EZH1, POLE, CHST3, PREX1, TPPP, CDK2AP2,
TAX1BP1, IPO9, CRTC3, FHL3, IFNAR2, PHAF1, FREM2, CCNE2, NAT10, SMAP1, ERGIC1, CPTP, RAB5B, DGKZ, ZNF655, QSER1, GOLGB1, CXCL12, TNFAIP3, MAN2A2, PGS1, TP53I11, TRIM8, NMNAT1, EIF4A1,
PIK3CA, SNAP23, ERO1A, MON2, UBE3C, ACAD9, UHMK1, SART3, ARL1, TADA1, ZDHHC23, NOLC1, WNK1, AR, HNRNPA0, CFLAR, STAU1, SDHAF2, AC068946.2, ARL4A, AGPAT5, ARL5B, AKAP13, ZFP91, B3GALT6,
SLC31A1, SELENOM, TMEM130, RAB30, RRP1, ZKSCAN5, TAF4B, PAQR4, PDPN, ASH1L, RAPGEF1, PNPO, CEP57, AKR7A2, DGKQ, ATP7B, UBE2Z, ODR4, PIP4K2B, OGFOD2, SIPA1L3, IGF2R, APBB1, PFKL, PPFIBP1,
SETD5, REXO4, MTMR4, SRSF6, NUP210, UBQLN4, SVIP, MIGA1, AQP4, ZNF106, HELLS, PRP4K, TTYH3, SEMA6A, RABL6, SHMT2, GRK3, LPGAT1, ACTR2, TXNIP, BCL2L13, HOXA7, SLC16A2, IGSF3, MED4,
TMEM131, CMTM4, HYOU1, ADM, RAD1, GXYLT1, EDA, HAPSTR1, PAM, DBN1, ANKFY1, OPN3, ANKRD13D, GSK3B, ZNF70, PODXL, ZNF449, POLR3G, INSR, KDM2A, TRAK1, ETV3, FANCI, PEDS1, FKTN,
ZFHX2, PRMT5, SPOUT1, RAP1GAP2, PPP1CA, TNS1, PIGY, IL6R, PYURF, RBBP4, DPY19L1, DEF8, ZNF512B, CYB561D1, CNPY3, AC132217.2, ATXN1L, CAPN15, NXF1, TMEM109, LEPROTL1, ATG9A, ANKS1A, UPF2, SLC25A24,
DGCR2, NFYA, PLEKHA8, NAT9, YTHDF3, KMT2D, RAVER1, TRAM2, DCP1A, DKK3, DDX3X, CS, TTLL4, SSRP1, MED28, TIMP2, DST, CHD3, MAFK, ZNF362, ESYT1, ULK1, CLIP2, TMEM63C, RNF168,
U2AF2, TXNDC12, SIN3B, SZT2, SRSF4, M6PR, VEGFB, EHD4, CCND1, GPT2, EPHA2, SSU72, PDLIM1, YWHAZ, RNF166, HES7, NCOA5, SWT1, STMN4, KCNK1, PFAS, PPP1R16B, TUBGCP2, SOX12, SDF4,
PPP6R1, SACM1L, PTBP1, CGN, TGIF2, NT5C, SPRING1, OCRL, ZBTB39, FBLN5, DIAPH1, MAN1A1, ARFGAP1, IL1RAP, SLC16A10, NPTX1, SIX4, ZNF207, ANKH, RAB11FIP5, ITGAV, WDR62, IRF1, KANSL3, LMO4,
SACK1G, PIK3R3, MPHOSPH6, PPP1R14B, R3HDM1, FXYD6, GTPBP1, RAB3B, MED13, ELK4, DCUN1D3, SLC48A1, WDR6, ZC3HAV1, PSMD3, PTPRU, ADRB1, BST2, CD83, MVD, MME, DNAJB6, RMND5A, EFR3A, RNF213,
ZBTB34, ADAM17, PTPN11, ADAMTS7, TMEM41B, ORC5, MTSS2, SMCR8, GLYR1, ERRFI1, CRKL, CCDC9B, NFIC, RAB11A, EEIG1, ENSA, GALK1, SYNGR2, CCDC117, HS6ST2, COL4A1, RC3H2, SLC6A15, AKAP10, TBX3,
IGF1R, BCL2L11, SREK1IP1, SEC61A1, PWP1, LBH, HHIP, MARS1, CCDC137, KCNK5, SEZ6, STX1A, NXPE3, BID, KIT, TBC1D4, USP47, ZMIZ2, CNTNAP1, SSR3, ZNF827, TFDP2, TSPAN3, XPO4, GPI,
TET2, ESYT2, VANGL1, SOD2, RETSAT, SPTBN2, USP25, RDX, DESI2, DCK, G2E3, PPP1R12C, RBM14, PRKAA2, ATP6V0A1, CUX1, NT5C1B-RDH14, STIP1, AGRN, MAP3K3, TMEM47, ZBTB7A, TFAM, AC131160.1, PPM1B,
PGAP1, ACVR2B, PPM1H, LSM11, KAT6A, SMARCD1, FBXO32, SLC30A9, CRELD1, MTMR1, TNPO2, TRMT44, ANK3, IPO11, SRP14, LPCAT1, SH3BP2, LRRC8A, GATD1, FAM53B, PDHA1, CLSTN2, PCGF5, DCBLD1, FLNC,
ALAD, SNF8, CTNNB1, CYTH3, MTPN, ENG, IKBKB, NFATC3, RAD51C, SELENOT, NECAB3, HSPA12A, RAB36, CLASP2, SNX27, GAD2, CTDSP2, PEX26, TRAF4, ARK2N, EARS2, GULP1, UBE2L3, WDR82, AKAP12,
MYO1B, COMMD7, SMIM13, EPB41L2, SLC27A4, CIPC, MBNL1, WDR37, CTIF, PHC2, CACUL1, KIF1B, TRMT61A, SELENOI, NDST1, GRK2, ALDH3A2, MARCHF8, CBL, YY1, B2M, MCM5, SLC46A1, ZNF148, KPNA6,
TMEM245, ALCAM, TMOD3, RPS6KB2, PHF21A, ARF6, KLC2, NTRK2, ARHGEF17, ONECUT1, SNX8, RAVER2, FIBCD1, SCAMP4, CCT6A, JUNB, SENP5, FADS1, GOSR1, PPP2R2D, POLR2E, MINK1, NECAP1, UBE2Q1, HSPA13,
SNTB2, CCND2, SLC9A6, APLP1, SOS1, HSP90AB1, NARS1, SECISBP2, DCTPP1, MXRA7, BAP1, ARF3, BAG4, DDI2, TMED9, FARP1, PTPRF, AC244197.3, EXOG, GIT1, SRSF8, KIF5C, NDRG1, EXOSC6, PPP2R5D,
ABHD2, CARM1, HEG1, TRAK2, CHAF1A, CYBC1, SNIP1, MKI67, TIPARP, PDPR, PPP1CB, GPRASP3, TET3, ARFGEF3, CHMP4B, EFCAB14, ENAH, PHB2, TFPI, STK32B, EDC4, AFF4, PEG10, ULK3, NFIB,
RELT, CYB5B, HNRNPAB, MOB3A, ARNT2, AMOTL1, CHAC1, LUC7L3, IL17RD, KIRREL1, SSH2, SIGMAR1, WDR77, PLPP1, EIF4EBP2, SLC25A36, IFNLR1, SLC25A22, LRATD2, RAP2B, TP53INP1, DNAJC5, C5orf15, ARID4B, TRAPPC3,
HAS3, PDXK, SIK3, EFNB2, PRELID3B, EFHD2, EXOC7, FSTL1, PTPA, SH3GLB1, SMURF1, SLC35F2, NECTIN2, NUCKS1, NOAZFP, SENP2, TMEM183A, CSNK1E, ANKRD52, FBXO28, INO80, VLDLR, AQP3, URB1, RPN1,
RRP1B, ACTR1A, POLR1B, TMEM127, TPM4, POLA2, CCDC25, MARCKS, LIMK1, MYLIP, VOPP1, ITM2C, GOLM1, SGSH, PLOD2, KCNQ5, UFM1, EGLN3, SNU13, METTL1, RNF19A, KLHL28, SPPL3, PGF, FZR1,
KPNB1, HNRNPUL2, DHCR7, FAM76B, HNRNPL, LEPROT, OSBPL3, TMEM94, IFNGR1, DUS1L, ZFYVE26, CYB5R3, ADD1, RAB35, DPM2, PRKACA, CCDC174, PSMG3, SLC6A6, NHP2, SEPTIN7, ASF1B, RHOT2, POM121, TNKS,
MPPED1, DROSHA, NUFIP2, DNMT3A, SMIM14, KIAA0930, PPM1F, FANCE, MAP6D1, TRIM23, TIMM10B, SKI, PDGFRB, RDH11, CASK, AC010422.6, CUL2, SUPT6H, DLG3, ADIPOR1, MOBP, TTBK1, SLC41A1, AP5S1, PRLR,
ITGB4, UNK, RPA1, PABPC4L, TIMMDC1, PACS1, ARHGEF12, CYP27B1, TMED7, KDM3B, CBX3, ATXN2L, ESR1, HNF4A, PM20D2, RALGAPA2, PXN, IMMT, SMG5, CREB3L2, EEF2, H6PD, NFAT5, MAZ, NUDT16,
TMEM35B, TPGS2, CNOT11, SCARB2, PDP1, WTAP, PTPRG, ORMDL1, POLR2D, CNOT2, UBXN4, PRKACB, SHISA5, LDLRAP1, MTG1, COQ8B, MAP2K7, P2RX4, SLC44A2, GNAS, ARRDC4, PSMD2, CDC23, ZC3H7B, BMI1,
SLPI, CRTAP, SKP1, ATP11B, ARL10, SERP1, SLC9A1, MAFG, ABHD15, PLIN3, HS6ST3, KMT2E, KLF12, ZNF585B, ATF6, CXCL16, AC015813.2, RNF4, MAML1, CDK5RAP3, PBX1, SLC18B1, ZHX3, ERP29, ATP9A,
CCNG2, OXCT1, PVR, SMAD5, FOXK2, GPR107, MRPS25, SREBF1, SLC30A7, EPG5, ARHGAP35, TRAF7, KDM4B, FAM131B, SLC75A1, MAP3K9, DEPP1, SLC25A44, TNRC6B, TGOLN2, SCRN1, ARHGEF3, SPRY4, ADAR, SRSF2,
PMAIP1, CNOT12, C12orf57, RTL10, MRPL34, ACBD3, JUN, PDE4D, SNX33, CMTM6, NTPCR, USP37, PPM1A, SYPL1, ADIPOR2, ADAM9, ATL3, SH3PXD2A, GNPNAT1, AC011511.4, HNRNPH1, TAF12, SRSF11, FOSL1, LMAN2,
INHBB, IDS, ADH5, PLAGL2, ST3GAL4, GLIPR2, RBM4, FJX1, NIPA1, SIPA1L2, DHX35, SUN2, CD200, NEK9, CYB561, GOLGA7, SLC7A1, FHL1, NUAK2, SEL1L, HSPB7, RNF145, SOX13, SNX5, CTDSP1,
PPP4R3A, PSD3, PPARD, WDFY1, C1QTNF6, MYO1C, TMEM129, VDAC2, TBL2, MTRR, LONP2, LARP1, PTPN1, USF3, DCTN4, CYBRD1, UPF1, TLCD3A, RPLP0, PDRG1, RETREG2, KCNA7, MED22, LIMD1, SUB1,
ZNF264, POFUT1, ZNF629, SNX1, MAP2K4, TMEM164, SH3BP4, ADAM19, FAM219B, DCAF7, UBXN7, RNF38, DUSP9, SCD5, PFKM, SZRD1, CPSF6, RBSN, STX16, KLHDC10, TMEM184B, NKAPD1, ADAT1, TP53BP2, FAM3A,
AHCYL1, FBXL19, DOCK4, NLGN2, ARHGEF7, CANX, DUSP4, ZNF507, GIPC1, SFMBT2, ATG13, PGD, COPA, DBNL, MYH9, PEA15, FNBP1L, SHE, GNG12, CIRBP, SUFU, PISD, RAP1GDS1, ZNF25, ABI2,
CDK6, NCAM1, MCFD2, NKX2-4, PRDM10, RNASEH2C, HIPK2, MPHOSPH9, DYRK2, LTBP1, RB1CC1, TOMM20, MTHFD2, TMEM201, IGF2, EIF2B4, PKD1, ZNF516, EZR, CDK16, TRIOBP, NPY1R, ONECUT2, ZNF490, CASKIN2,
ZNF805, VPS35, SLC35E1, TNFRSF1A, FZD4, AC005020.2, ZNF740, PLEKHA6, SPRYD3, MMP16, SLC1A2, SUN1, CD99, SOBP, NR2C2, ZNF219, PRPF38A, UBALD2, CCND3, FDFT1, AGO2, TATDN2, POLR3H, IPO5, VPS33B,
DPP9, ZBTB32, AGAP2, QKI, SPATA2, CDH13, PIKFYVE, ARCN1, PANX1, TSPAN14, TMX3, AC114490.1, AXIN1, CLIP1, MFSD12, ELP5, PRDX6, KDM5A, AEN, TSPO, ACADS, ITFG1, RBBP7, RDH14, PRAF2,
B4GALT3, MED20, TBC1D24, FIGN, THAP12, MACROH2A2, MIER3, ADAMTS6, CKAP5, OTUD3, NSMF, SNAI1, CRK, ARHGAP5, VTA1, NUP188, SETDB1, KPNA1, ZCCHC17, NKTR, MAPK8, FLT1, ATXN7L3, UQCR11, ITGA3,
ATP11A, BLCAP, MTREX, EAF1, SERTAD4, B4GALT5, CTNND2, TRIM25, GMPR2, PPP1R12A, IRF4, PRPS1, TGFBR2, GFOD1, PSRC1, ESF1, DMAC1, YWHAH, NAT16, AURKA, FAM222B, ZDHHC5, MMP14, NAA40, SYBU,
PLCG1, KPNA3, LCLAT1, PSAP, EIF5, TELO2, MAU2, SUCLG1, PMEPA1, DCP2, IL18BP, CACNG8, ARHGAP1, TRIM33, ARID5B, DTX4, ZNF501, SLC52A2, XRCC5, LSM7, HOXA11, UBN1, MEGF9, TENT4A, PPARGC1B,
METRN, FOSL2, HIF1AN, UBA2, ZER1, UBE2V1, DYNLL2, USP31, DCTN3, NPC1, ADGRL2, MLX, GET4, SREBF2, ILRUN, ATXN1, OTUD1, TRIO, LZTS2, ZNF620, TLE5, MRPS34, VGLL4, TBC1D32, ARHGAP17,
EVI5L, RGS16, MON1B, LIMA1, SEC22C, PEX19, IFNAR1, TAB1, TMOD2, CDCP1, UBE2G2, SFRP1, HIC2, AMIGO2, IP6K1, ADAP1, SULF2, ATP6V0E2, ZMYND11, HIPK1, COL5A1, ALDH1A2, FADD, LIN28B, GTPBP2,
TRAPPC10, GPD1L, ZCCHC2, FNBP4, BCAT1, TXLNA, BRCA1, TPX2, SLC39A9, IQSEC1, RREB1, ARL4D, AL445685.3, RAB7A, PHIP, CBX2, RER1, UBTF, ECH1, PNMA5, MIDEAS, SLC20A2, ZNF385A, HERPUD1, ZFAND5,
GLO1, CDC42SE1, PCSK9, TNS3, SRSF1, ISCU, CLCN3, PSMD12, SIK2, BLTP3A, PAG1, CAPRIN1, PRKD3, FOXK1, VCL, NFIA, DNAJB14, MAF1, RAB15, TGM2, GRB10, LYPLA1, TMED8, SUDS3, FOXP4,
CD59, CIT, TMEM59, MKX, PPIP5K2, ARID3B, SLC27A1, PCBP2, CPT1A, CRTC2, TMEM38B, RBPJ, CDS2, BSDC1, GPRC5B, TTL, ZNF185, NIPAL2, CARD19, C1orf216, TFRC, PAPSS2, ALDH1A3, LRRC41, TOB2,
C19orf25
